# TFAP2B (transcription factor AP-2 beta)

Organism: Homo sapiens
Source: ChEA3 tissue library, upper GI
Content: genes co-expressed with the factor in samples of this tissue

Co-expressed genes (300):
RP11-667F9.1, AC108059.1, NPFFR2, SSX2, RP11-560I19.2, IGHV3-73, CTD-2014B16.2, SLC12A1, RPL26P30, PPP1R36, GALNT8, RP4-604A21.1, MCF2, ONECUT1, AC093107.7, ACTMAP, PACRG, RP11-248J23.5, NRAP, RFPL3S, ADORA2A, FER1L5, RP11-44F14.1, DENND2D, RP11-234N17.1,
CCDC9B, RP11-615I16.1, CUL2, NUDT7, YWHAEP7, PIGBOS1, C10orf53, OSR2, RP11-159J3.1, SSX2B, TLNRD1, CCDC163, MYPN, NPTX1, RAB5A, SLC30A9, CTD-2090I13.3, IMPG2, KASH5, TEKT3, BTBD10P2, ID4, DCAF8L2, ZNF551, SLC5A1,
C2orf69, PLEKHA8, LORICRIN, ZFX, CNOT10, PPP1R2B, KIAA0825, MRM2, ALG14, EVI5L, CTD-2192J16.20, TPST1, AC090154.1, GPR135, GPR15LG, QPCTL, CTB-50L17.10, AP000568.2, THAP1, MYPOP, RPL21P119, FTH1P8, TXNDC2, FUOM, SLC35G1,
CCER2, MTCO1P2, RP11-599B13.6, RP11-7F17.1, APLNR, LNPK, GRIA1, TEDC2, SLC30A3, PHLDB3, RP1-130L23.1, HMGB3, TRIM71, LRFN4, IKBKG, FBF1, MRPL28, STOML2, SOX6, HPCA, ETFRF1, BICRA, AC008686.1, ANKRD44, EML1,
NTRK2, TEX2, LTB4R2, ROGDI, GPAA1, RP11-407P2.1, NMI, MANBAL, PLCL1, BABAM2, PLPP6, SLC35D2, RP11-872D17.8, NUDT8, GLT8D1, SLC2A4RG, TIPE3, ZNF564, C11orf71, TNRC18P3, GRIK3, RP11-461G12.2, SAMD13, RP1-181J22.1, AC022210.2,
BMP2K, EIF3K, FNDC1, SCNN1G, RALGPS1, CTBP2, AC009336.19, MTCYBP18, KLF8, RP11-43F13.1, PLEKHG1, SLC66A3, HMGB1P12, OR12D3, NCKIPSD, KNCN, POMT1, PLCZ1, MTND4P34, RHNO1, MTND6P4, BEND3P1, CAST, ATP5MGP2, KRTAP9-8,
SLC7A9, TRAPPC8, CTD-2384B9.1, RPL23AP44, GNA13, MORF4L2, IFT52, ASS1P7, HCFC1R1, IYD, GTPBP1, GRPEL2, LRMDA, PIGH, BARX2, SHARPIN, PINLYP, NBR2, CFL2, KRT78, RP11-465N4.2, THBS3, FASTK, HMG20A, MACROD2,
MBIP, ZNF706, PPP2R2C, KRT18P32, KRT26, SNRPD3, HOPX, IL36R, SPINK5, MCOLN3, REEP6, RP1-20N18.4, TCHP, ARHGEF5, NPRL2, PADI1, PPP1R14C, FMN2, RP11-778J16.2, PDE7B, WDR3, EMP1, CAPN14, MAP3K13, MIPEPP1,
RNF207, TMEM208, SLAMF6P1, NR4A2, IMP4, MTCO1P22, CSTB, DUSP18, SERPINB13, TRAFD1, PDLIM5, TMPRSS11B, MAL, GAB4, CTD-2616J11.11, ROPN1L, TFAP2A, TGM3, NSUN4, GLRA3, ZNF204P, MUC21, RP11-10G12.1, ELOVL2, DNPH1,
PCCA, ANKIB1, KRT4, MZT2B, LINC00933, GBP6, CRYBB3, ANXA1, IL1RN, NPAP1, IVL, ZBTB18, LAMTOR2, FEM1C, CYP2B7P, STK24, ADH7, IL34, TRUB1, TTC9, ZNG1C, CRTC1, CRISP3, RP11-562I5.2, A2ML1,
SAMD1, DAGLA, HCRTR2, PPL, RAD23B, CRNN, FIBP, SCEL, RPL7AP69, ATXN1L, IGHMBP2, UBE2D1, EPM2A, GPD1, GLIS3, RPS27P23, FBXL12, PLCXD2, TMPRSS11D, TMPRSS11E, DYNC1LI1, MARS2, MPZL2, INSIG2, BCAP31P1,
SYT8, SPRED2, ZNF320, KRT35, CD1A, NOP10, GPNMB, GMEB2, TRIM29, PSMG4, PDP2, UPF3B, ADGRF4, MOCS2, NUP62, PRMT2, C21orf58, GAA, CSDC2, ENDOU, CYP4F3, SLC5A8, BCAP31P2, EIF3I, SBSN
